Organism: Homo sapiens
Source: Harmonizome dataset HPO Gene-Disease Associations
Set type: phenotype
Association: gene-phenotype associations by mapping disease genes to disease phenotypes
Measurement: association by data aggregation

Genes (13):
FUCA1 GORAB NPR2 COL2A1 SERPINF1 TMCO1 GNPTAB FLNB DYM AGA GLB1 GUSB COMP

Set: beaking of vertebral bodies
Anterior tongue-like protrusions of the vertebral bodies. (Human Phenotype Ontology, HP_0004568)
Link: http://compbio.charite.de/hpoweb/showterm?id=HP:0004568
